Disease: Infantile nystagmus syndrome
Species: Homo sapiens
Database: DisGeNET, all sources
UMLS: C1533172
Class: Disease or Syndrome

Score below 0.1, mostly text-mined (54):
ACE, ABCB1, TBC1D9, MS4A1, CD80, EDN1, HSP90AA1, IFNG, IL6, INS, TLR3, NPHS2, KRT20, FRMD7, ACTN4, CAT, CD86, DECR1, GPT, NR3C1, HES1, IFNA1, IFNA13, IL2RA, IL4,
IL7, IL7R, ISG20, MEF2A, NOTCH2, NPHS1, PAX6, PON1, REN, CCL2, SLC2A4, TLR2, TLR4, TNF, TPT1, TRPC6, UCHL1, SCGB1A1, FGF23, CDR3, NOX1, SOST, TLR8, TLR9, NT5C1A,
LRSAM1, SLCO6A1, GSTK1, LINC02605
